# RUTIN

Organism: Homo sapiens
Source: Probes & Drugs

Targets (11):
- F2 (coagulation factor II, thrombin): biochemical pActivity 4.6
- ADRA2A (adrenoceptor alpha 2A): biochemical pActivity 5.03
- CELA1 (chymotrypsin like elastase 1): biochemical pActivity 4.0
- CHRM5 (cholinergic receptor muscarinic 5): biochemical pActivity 7.45
- MAPT (microtubule associated protein tau): biochemical pActivity 4.55
- PLAU (plasminogen activator, urokinase): biochemical pActivity 5.22
- KDM4E (lysine demethylase 4E): biochemical pActivity 4.95
- PRSS1 (serine protease 1): biochemical pActivity 4.4
- MAPK14 (mitogen-activated protein kinase 14): biochemical pActivity 4.18
- ADRA2C (adrenoceptor alpha 2C): biochemical pActivity 5.02
- CYP3A4 (cytochrome P450 family 3 subfamily A member 4): biochemical pActivity 5.5
